Relations of Homo sapiens PRCC in MSigDB transcription factor motif sets, through Pathway Commons

PRCC has its expression controlled by NKX2-1; STAT4.